Set: MPT_INCREASED_INCIDENCE_OF_TUMORS_BY_UV_INDUCTION
Species: Mus musculus
Database: MSigDB 2026.2.Mm, tumour phenotype ontology
Description: higher than normal frequency of tumor incidence induced by exposure to ultraviolet light
Exact source: MP:0004501

Members (10):
Ddb2 Xpc Xpa Ercc8 E2f1 Ptch1 Gadd45a Polh Wdhd1 Ercc2
